microRNA set: regulation of protein serine/threonine kinase activity (GO:0071900)
Species: Mus musculus
Database: miEAA, GO Annotations indirect mature

microRNAs (17):
mmu-miR-125a-5p, mmu-miR-138-5p, mmu-miR-146b-5p, mmu-miR-195a-5p, mmu-miR-199a-5p, mmu-miR-200a-3p, mmu-miR-204-5p, mmu-miR-217-5p, mmu-miR-22-3p, mmu-miR-29b-3p, mmu-miR-3110-5p, mmu-miR-346-5p, mmu-miR-34a-5p, mmu-miR-351-5p, mmu-miR-5125, mmu-miR-7b-5p, mmu-miR-9-5p
